abolished protein phosphorylation during cellular response to bleomycin
Schizosaccharomyces pombe, PomBase single-locus phenotype annotations

A cellular process phenotype observed in the vegetative growth phase of the life cycle in which the phosphorylation of one or more specific proteins, or of specific protein sites, does not occur during a cellular response to bleomycin.

Identifier: FYPO:0005616
Synonyms: abolished protein phosphorylation during cellular response to bleomycin during vegetative growth; protein phosphorylation abolished during cellular response to bleomycin
Parent terms: is a abolished protein phosphorylation during vegetative growth; is a abnormal protein phosphorylation during cellular response to bleomycin

Genes whose perturbation gives this phenotype (1):
- mre11 (Mre11 nuclease): mre11delta (deletion, western blot used in manual assertion) PMID:18378696
